Organism: Caenorhabditis elegans
Source: Gene Ontology annotations
Aspect: molecular function
Evidence codes: IBA biological aspect of ancestor

Genes annotated directly (1):
- spt-16 (FACT complex subunit spt-16): contributes to, IBA

GO term: H2A-H2B histone complex chaperone activity
A histone chaperone that carries a H2A-H2B histone complex.
Identifier: GO:0000511
Synonyms: H2A-H2B histone carrier activity
Parent terms: is a histone chaperone activity
